# prenylation

Organism: Canis lupus familiaris
Source: Gene Ontology annotations
Aspect: biological process
Evidence codes: IEA electronic annotation

The covalent attachment of a prenyl group to a molecule; geranyl, farnesyl, or geranylgeranyl groups may be added.

Genes annotated directly (2):
- FNTB (farnesyltransferase, CAAX box, beta): involved in, IEA
- RABGGTA (Rab geranylgeranyltransferase subunit alpha): involved in, IEA

Identifier: GO:0097354
Parent terms: is a metabolic process
